Organism: Homo sapiens
Source: ChEA3 tissue library, fibroblast
Content: genes co-expressed with the factor in samples of this tissue

Co-expressed genes (300):
AKAP5, ZNF91, PHC3, YWHAQP5, RPL10P3, RP5-1000K24.2, ZNF665, FRRS1L, RHEX, ZNF713, RP11-586D19.1, ZNF283, SEPSECS, C2orf92, ZNF765, HELB, ZNF587, NLRC3, FAM221A, ACKR2, VENTXP4, FRMD4B, RP11-254G11.1, RPAP2, ATM,
ZNF675, ITCH, PRND, MGA, RPS6P20, COL28A1, SPIRE2, TAF8, HAMP, CFAP92, FCAR, ZFP30, RPP14, ZBTB37, CRTAM, AKAP9, ZNF844, SMG1P1, STMND1, MPV17L, DST, ZNF766, FAM153B, PDE6A, CCDC27,
CD28, ZNF714, NCMAP, GUSBP2, SEC14L6, RP11-153I24.5, BRWD1, HTN3, RGPD5, RP11-44F14.1, NDST3, ZNF431, MTCO1P25, ZNF451, MEFV, ZNF382, ZNF329, ZNF850, SRGAP3, ABCA13, GNG4, POU5F2, ACSM3, ZNF772, RP11-386I23.1,
DNAH7, GLRA3, KLC3, AK7, RRN3P1, ZNF383, AC110926.4, SAXO1, RGR, CATIP, ACSL6, ZNF440, CARM1LP, FAM221B, ZNF841, ARL11, FAM216B, RPS6KA5, METTL2B, ZC3H6, ACOT11, SMAD2, GK5, ELMO1, PCM1,
PCMTD1, RP5-1198O20.5, PPP6R3, HAPSTR1, SV2C, NOS1, TCERG1L, BIRC6, DNAH2, ATP6V0D2, ADAM3A, TAOK1, AC012454.4, CAPS, DGKB, PTAR1, CEACAM22P, IKZF3, SCAI, ZNF793, SULT2B1, CFAP69, ZNF530, CSNK1A1, PGAM5,
ZNF250, ZNF417, INPP5B, VWC2, FAM227A, MTND1P10, PLIN5, VAV1, CD22, HELZ, NLRP12, CTC-543D15.1, SLC26A8, MDM4, ZNF169, LINC03042, ASB18, XPNPEP3, ODCP, MINAR2, DZANK1, MORN3, TMEM266, RBM39, LCOR,
ANKRD36B, GBP6, DELEC1, GSDMB, TMEM67, RP1-292L20.2, EYS, GAPDHP72, ZNF439, TOR1AIP2, CEACAM1, RP11-169L17.3, ZNF699, ITK, RSBN1L, TCF23, CROCCP3, ZBTB43, FBXW10, QTMAN, ZNF552, HSPA4L, SNTG1, COX18, SPN,
BNIP3P28, ATRX, FOXN2, SPACA6, PTPN4, CHFR, PRR27, NUCLEOLINP1, ZNF788P, KMT2C, MYLK3, ZNF345, ART4, RNF222, PLEKHD1, RIMS2, HINFP, LRRC58, ZNF785, KLRD1, ZNF681, ANKLE1, PABPC1P11, GGT6, CATSPERG,
OPRM1, ZFX, CEP44, ERBIN, AC156455.2, DNAJC27, SENP6, ZNF141, CD160, AKR1D1, POMK, ITGAL, AC016712.1, ZNF12, RLIM, CTD-2554C21.2, ZNF518B, GVINP1, ZNF347, MED13, B3GALNT2, NOL9, INTU, RP11-153M7.3, STK32A,
HSD17B13, IAPP, ZNF774, VSIG1, RP11-597G23.1, GTPBP10, THADA, AGO3, CTCFL, MYO1F, FUT6, SMG1, UBN2, RC3H1, HPSE, RP11-73B8.2, SCAND2P, OTUD7B, SLC4A1APP1, CTD-2028E8.1, ZNF280D, RP11-365F18.3, GABPB2, TRMT10B, CLASP2,
ATAD2B, ABHD1, RP11-467I20.3, ZNF486, SBNO1, GTPBP8, ARL17B, EIF5P1, RP11-382D8.5, LIN7C, SMG1P3, CACNB4, ACOX1, SNAPC1, RP11-307A17.2, RP11-646I6.3, ALPK1, SKP2, ATP10B, ESYT3, ZNF257, METTL15, SMU1, RANBP2, PDXDC2P,
PCDHGA8, TINCR, KPNA6, ZNF543, PIWIL2, MAP4K1, TSLIG3C, CCT6B, TOGARAM2, CSNK2A1, NOTCH4, CTD-3088G3.8, DGKE, SFXN2, MSH6, ZNF225, NUP155, REV3L, ASTN2, CFAP97D1, RBMS3, PYHIN1, PRSS40A, PPP5D1P, LINC02210

Transcription factor: ZNF780B (zinc finger protein 780B)
